Relations of Homo sapiens TMEM92 in MSigDB transcription factor motif sets, through Pathway Commons

TMEM92 has its expression controlled by SRF.